Organism: Mus musculus
Source: Enrichr library MGI Mammalian Phenotype Level 4 2024
Set type: genes associated with a phenotype
Resource: http://www.informatics.jax.org/

Genes (43):
Ace2 Afg1l Bmal1 Ccr5 Col4a1 Col6a3 Cxcr2 Dsc2 Dstn Eda Fbn2 Fign Flt1 Foxc1 Foxe3 Foxn1 Frem2 Ifnar1 Ifng Ing5 Kat14 Kctd1 Klhl20 Lgr4 Limk2
Lmx1b Mcph1 Myh9 Nadsyn1 Nfil3 Nodal Pax6 Plekha5 Plg Ppp1r13l Pgf Rfxap Sh3pxd2b Sirt6 Spns2 Stk35 Ubac1 Vegfb

Gene set: Cornea Vascularization MP:0005542
